# chromatin binding (GO:0003682)

Organism: Sus scrofa
Source: miEAA, GO Annotations indirect mature

microRNAs (1):
- ssc-miR-130b-3p
